SNRNP40
Homo sapiens, miEAA, miRTarBase mature

microRNAs (2):
hsa-miR-186-5p, hsa-miR-30c-5p
